Gene list: TG(14:0/22:1(13Z)/18:4(6Z,9Z,12Z,15Z))
Species: Homo sapiens
Database: Harmonizome dataset HMDB Metabolites of Enzymes
Link: http://www.hmdb.ca/metabolites/HMDB42475
Set type: metabolite
Association: protein-metabolite associations by manual literature curation
Measurement: association by literature curation

Genes (34):
LIPG, APOA4, MGLL, LPL, CPT2, MTTP, CES1, CEL, MOGAT3, LIPC, MOGAT2, PNPLA3, PLB1, CD36, DGAT2, LIPE, CPT1A, PNLIPRP1, APOA1, CPT1B, LIPA, APOB, CETP, PNLIP, PNPLA4,
APOC3, DGAT1, PNLIPRP2, APOA5, MOGAT1, LIPF, P4HB, APOE, SLC27A1
